# TCEAL8 (transcription elongation factor A like 8)

Organism: Homo sapiens
Source: TransmiR v3, ChIP-seq

Level 2: binding at a promoter supported by high-throughput data (1):
- hsa-mir-4485
